Term: limbic system
Species: Homo sapiens
Database: TISSUES (Jensen lab), knowledge channel; confidence from 1 to 5
Description: A group of subcortical structures (as the hypothalamus, the hippocampus, and the amygdala) of the brain that are concerned especially with emotion and motivation.
Identifier: BTO:0000928
Parent terms: part of brain
Child terms with annotated genes: hippocampus (521); hypothalamus (115); olfactory bulb (1); amygdala (616)
Aspect: BrendaTissueOBO

Genes annotated directly: confidence 4, UniProtKB-RC (1190):
AAGAB, AARSD1, ABCB8, ABCG2, ABCG4, ABHD13, ABLIM2, ABR, ABTB3, ACAP3, ACAT2, ACES_HUMAN, ACLY, ACOT13, ACOT7, ACP1, ACSF2, ACTR10, ACTR3B, ACVR2A, ADAR, ADCY2, ADCYAP1R1, ADD1, ADGRA2,
ADGRV1, ADH4, ADIPOR2, ADORA1, ADORA2A, ADRA1A, ADRA1D, AFDN, AFTPH, AGBL4, AGPAT5, AGTPBP1, AHCYL2, AIF1L, AIFM2, AKAP13, AKAP6, AKAP7, ALDH18A1, ALDH1L1, ALDH4A1, ALDH6A1, ALDH7A1, ALPL, AMIGO1,
AMZ2, ANAPC4, ANK3, ANKRD28, ANKRD34A, ANKS1B, ANO3, ANXA6, AP3B2, AP3S2, APLN, APP, ARAP3, ARB2A, ARFGAP2, ARG2, ARHGAP21, ARHGAP33, ARHGAP36, ARHGAP44, ARHGEF28, ARHGEF3, ARHGEF7, ARHGEF9, ARID4B,
ARIH2, ARL13B, ARL8B, ARMC6, ARNT2, ARPP19, ARPP21, ARV1, ASB8, ASIC2, ASPH, ASPHD2, ASTE1, ATG14, ATG2A, ATOH8, ATOSB, ATP10B, ATP13A2, ATP13A4, ATP6AP2, ATP6V0A1, ATP6V1A, ATP6V1B2, ATP6V1H,
ATP8A2, ATRNL1, ATXN10, ATXN2L, ATXN7L3, B3GALT2, BACC1, BAIAP3, BBS10, BCAS1, BCKDHB, BCLAF3, BCORL1, BDH2, BEGAIN, BEST1, BEX1, BLMH, BLTP1, BLTP2, BMP8B, BMPER, BRF1, BRF2, BRINP3,
BRK1, BRSK2, BTBD10, BTBD7, BTD, BTN3A1, BUD13, C14orf132, C1QTNF8, C1QTNF9, C1QTNF9B, C2CD4C, C2CD5, CA10, CAB39, CACNA1C, CACNA1E, CACNB1, CACNB4, CADM2, CADM4, CADPS, CALB1, CALCR, CALD1,
CAMKK1, CAMKK2, CAMTA2, CAP2, CAPN15, CAPN5, CAPZA2, CARM1, CARNS1, CASQ2, CBFA2T2, CBR1, CCAR2, CCDC3, CCDC88A, CCN3, CCNDBP1, CCNL2, CCNO, CCSER2, CCT2, CD164, CD47, CD55, CD99L2,
CDC42, CDC50A, CDH1, CDIP1, CDK18, CDK5R2, CDK5RAP2, CDKL2, CELF6, CEP44, CERS1, CES4A, CES5A, CFAP91, CGN, CHD6, CHIC1, CHID1, CHML, CHMP3, CHMP5, CHN1, CHRFAM7A, CHRNA2, CHRNA4,
CHRNA7, CHTOP, CINP, CISD3, CKMT1A, CKMT1B, CLCN6, CLDND1, CLIC6, CLK1, CLSTN1, CLTA, CMKLR2, CMPK1, CMSS1, CMTM8, CNIH4, CNN3, CNNM1, CNNM3, CNOT12, CNR1, CNTN1, COMMD1, COMMD5,
COPB1, COPS3, CORO2B, COX11, COX4I1, COX7A2, CPE, CPEB4, CPED1, CPNE8, CREBZF, CREG2, CRELD1, CRHBP, CRHR1, CRHR2, CRTC1, CRYL1, CSAD, CSTPP1, CTNNA1, CTNNA2, CTNNB1, CTXN2, CUL9,
CX3CR1, CYCS, CYFIP2, CYP26B1, CYP46A1, CYP7B1, D2HGDH, DAOA, DAPK1, DBNDD1, DBNDD2, DCLK1, DCLK2, DDB1, DDI2, DDX17, DDX23, DDX3X, DDX41, DENND1A, DENND5A, DEPDC4, DGCR6L, DGKH, DHX29,
DKFZP761J1410, DMAC2L, DMTN, DNAAF5, DNAH6, DNAJA1, DNAJA2, DNAJC24, DNAJC5, DNER, DNM1L, DOP1A, DPF1, DPP10, DPP6, DPYSL5, DRC1, DRC8, DRD5, DST, DTNA, E5RGE8_HUMAN, E7EPS1_HUMAN, E9PPC7_HUMAN, ECHDC1,
ECPAS, EEF1A2, EFS, EGLN1, EHD3, EIF1AX, EIF2AK1, EIF3F, EIF5A, ELAC2, ELAVL3, ELAVL4, ELK1, ELMOD1, ELOA, ELOVL7, ELP1, ELP3, ELP5, EMC1, EMC7, EML4, EMX2, ENC1, ENKUR,
ENOPH1, ENTPD5, ENTPD6, ENTREP2, ENTREP3, ENY2, EPB41L1, EPHA4, EPM2A, ERBB3, ERCC6L2, ERGIC1, ERMP1, ESD, ETV4, EVA1C, EXD1, EXD2, EXT2, EXTL2, EYA3, EZH1, F8, FAAP20, FABP3,
FAIM2, FAM107B, FAM131B, FAM169A, FAM171B, FAM20B, FAM234A, FAM234B, FAXDC2, FBXL15, FBXL4, FBXL5, FBXW11, FGD6, FGF12, FIP1L1, FLI1, FLII, FLRT1, FLYWCH1, FMNL2, FN1, FOLH1, FOXJ3, FRA10AC1,
FRAS1, FRMD4A, FRMPD2, FRMPD4, FRS2, FUT8, FXYD6, FYRD1, FYTTD1, GABARAP, GABBR2, GABRA2, GABRG1, GAL3ST4, GALNT17, GALNT2, GALR2, GAPT, GARNL3, GARS1, GCLC, GEM, GEN1, GIN1, GK5,
GLRB, GMFB, GNA12, GNA13, GNE, GNG7, GOLT1B, GON4L, GPBP1, GPI, GPR155, GPR17, GPR183, GPR61, GPR85, GPT2, GRAMD2A, GRIA1, GRIA3, GRIK4, GRIK5, GRIN1, GSDME, GSKIP, GSN,
GSTK1, GSTM5, GTF2H1, GTF3C3, GTPBP10, H2BC11, H2BC18, H3BMM0_HUMAN, HAAO, HACE1, HADHA, HADHB, HAX1, HBS1L, HCFC2, HDAC10, HDX, HEATR5B, HECTD2, HEPN1, HERC3, HERC6, HLF, HM13, HMGN3,
HMGN4, HOGA1, HOMER1, HP1BP3, HPCA, HPCAL4, HS6ST1, HS6ST2, HS6ST3, HSDL2, HSP90AB1, HSPA13, HSPBP1, HTR2C, HTR3A, HTR4, HYDIN, HYI, ICE1, ID2, ID3, IFI16, IFIT5, IFNGR1, IFRD1,
IFT22, IFT80, IL13RA1, IL34, IMPA1, ING2, ING5, INO80C, INO80Cp, INPPL1, INSIG2, INTS3, INTU, IPO9, ITGA3, ITGA6, ITIH5, ITM2C, ITPKB, IWS1, J3QL51_HUMAN, JADE1, JAZF1, JMJD1C, KALRN,
KCNAB1, KCNAB2, KCNC2, KCNE4, KCNF1, KCNH2, KCNH6, KCNIP4, KCNJ13, KCNJ4, KCNJ6, KCNN2, KCNT1, KCTD13, KDM2B, KDSR, KIAA0319L, KIF13B, KIF16B, KIF19, KIF1A, KIF1C, KIF22, KIF5A, KIF6,
KISS1R, KITLG, KL, KLC4, KLF10, KLF12, KLF3, KLHDC1, KLHL2, KLHL21, KLHL9, KLK11, KLK7, KLK8, L3MBTL2, LARP6, LARS1, LCP1, LDLR, LDLRAD2, LEF1, LGALS8, LGI3, LHFPL1, LHFPL5,
LHFPL6, LHX6, LIMA1, LINGO1, LMBR1, LMCD1, LMO3, LONRF2, LOXL1, LPAR1, LPCAT1, LPIN1, LRP2BP, LRPPRC, LRRC49, LRRC4B, LRRC4C, LRRC7, LRRC70, LRRN3, LRTM1, LRTM2, LSM4, LSR, LYPD6,
LZTS2, MAD1L1, MAML2, MAMLD1, MAP1LC3A, MAP1S, MAP3K5, MAP7, MAP7D1, MAP9, MAPK10, MAPK9, MAPRE2, MAT2B, MATR3, MB21D2, MBD6, MBP, MCF2L, ME3, MECR, MEF2A, MEIS3, MFAP3L, MFSD12,
MFSD8, MIB1, MITD1, MKKS, MLANA, MLC1, MMGT1, MOGS, MON2, MOSPD2, MPDZ, MPP1, MPP2, MPP7, MRAP2, MRAS, MRFAP1L1, MRO, MRPL50, MRPL57, MRTFB, MSL3, MSRA, MSTO1, MTCH2,
MTHFD1, MTMR7, MTMR9, MTNR1A, MTREX, MTRF1, MTURN, MXI1, MYBBP1A, MYBPC1, MYCT1, MYH11, MYLK, MYO16, MYO18A, MYRIP, N4BP3, NADK, NAP1L6P, NAPB, NARS1, NCEH1, NCOA7, NDNF, NDOR1,
NDRG2, NDRG4, NDUFAF2, NDUFAF4, NDUFB6, NDUFB7, NDUFS1, NDUFS3, NEGR1, NEIL2, NEK4, NEK6, NELL1, NELL2, NEMP1, NEUROD6, NFASC, NFIB, NFKB1, NIM1K, NIPA1, NISCH, NKPD1, NLK, NMB,
NMRK1, NOL9, NOS3, NOVA1, NPAT, NPL, NPNT, NPTX1, NPY2R, NPY5R, NQO1, NR1D2, NRCAM, NRG1, NRIP2, NSD2, NT5C2, NT5DC1, NT5M, NTRK2, NUAK1, NUDT12, NUDT3, NUP153, NUP93,
NWD1, NXPE3, NXPH3, OLA1, OLFM3, OLIG2, OPALIN, OPCML, OR7A5, ORC4, OSBPL8, OTUD5, OTUD6B, P14, P2RY12, P2RY13, P4HTM, PACS2, PACSIN1, PAFAH1B1, PAK6, PALM2AKAP2, PAPLN, PAQR6, PARG,
PARP9, PARS2, PCDH10, PCDH17, PCDH19, PCDH20, PCDH9, PCID2, PCNX4, PCP4, PCSK2, PCYT1B, PDE2A, PDE4B, PDE4DIP, PDE6B, PDE8A, PDE8B, PDIA6, PDLIM2, PDP1, PDPR, PDYN, PEBP1, PEG3,
PELI3, PEMT, PEX1, PEX5L, PGM1, PGPEP1, PHACTR1, PHACTR3, PHC2, PHC3, PHF14, PHF2, PHF24, PHIP, PHKA2, PHLPP2, PHYHD1, PHYHIPL, PI4K2A, PI4KA, PIAS1, PIGT, PIP4K2A, PIP5K1A, PIRT,
PITHD1, PITPNM3, PKD1L2, PKN1, PLAAT3, PLCD1, PLCD3, PLD6, PLEKHA5, PLEKHB1, PLEKHH1, PLPPR3, PLS3, PLXNA4, PLXNB3, PMCH, PMS2, PNMA5, PNPLA8, POGLUT1, PORCN, PPFIA2, PPIH, PPIL2, PPIL4,
PPM1F, PPM1K, PPME1, PPP2R2B, PPP2R5A, PPP2R5C, PPP3CA, PPP4R3B, PRAF2, PRDM10, PRDX2, PREX1, PRICKLE4, PRKAR1B, PRKCB, PRKCD, PRKCG, PRKCZ, PRMT6, PRMT9, PRRG1, PRUNE2, PSD2, PSD4, PSMB5,
PSMD9, PTER, PTGES3L-AARSD1, PTGS1, PTK2B, PTPDC1, PTPN5, PTPN7, PTPRR, PUM1, PWWP3B, PYCR3, Q2LD45_HUMAN, QTRT1, R3HDM1, RAB14, RAB18, RAB24, RAB26, RAB27B, RAB40B, RAB6B, RABAC1, RAD52, RAN,
RANBP10, RANBP2, RAP1B, RAP2A, RAPGEF4, RASGRF2, RASSF8, RBBP6, RBM11, RBM24, RBM25, RBM26, RCN3, RDX, REPS2, RFC5, RGL2, RGPD8, RGS18, RGS3, RGS4, RHOB, RHOBTB3, RHOT1, RHPN2,
RIC3, RICTOR, RIMS2, RIPOR1, RMDN3, RNASEK, RNF111, RNF13, RNF170, RNF20, RNF207, RNF208, RNPS1, RPE65, RPF1, RPH3A, RPL17, RPL19, RPL28, RPN1, RPRD1B, RPS6KC1, RRAGD, RRM2B, RRN3,
RSPO3, RTP5, RUFY2, RXRA, RYR2, SAMD9L, SAP18, SARAF, SASS6, SATB1, SCAMP5, SCN3B, SCNN1D, SCRN1, SCYL1, SDCCAG8, SDHC, SEC22C, SEC23A, SEC31A, SEL1L3, SEMA4F, SEMA5B, SEPTIN2, SEPTIN3,
SEPTIN4, SERPINA3, SERPINE2, SESN2, SETD3, SETDB2, SETX, SG223_HUMAN, SGIP1, SGK1, SGSM3, SH2D5, SH3BP5L, SH3D19, SH3TC2, SHANK1, SHISA5, SHOC2, SIAE, SIAH3, SIRT5, SKAP2, SLC11A2, SLC13A3, SLC16A12,
SLC16A3, SLC17A7, SLC1A4, SLC22A15, SLC25A23, SLC25A29, SLC25A37, SLC26A4, SLC2A3, SLC30A8, SLC35E3, SLC35F1, SLC35F3, SLC37A3, SLC38A1, SLC39A14, SLC3A1, SLC4A10, SLC4A2, SLC4A3, SLC4A8, SLC5A7, SLC60A1, SLC6A17, SLC6A7,
SLC6A8, SLC7A10, SLC7A8, SLC9D1, SLCO1C1, SLCO2B1, SLCO4A1, SLF1, SLITRK1, SLITRK3, SMARCE1, SMC6, SMIM8, SMN1, SMN2, SMOX, SNAP25, SNN, SNRPF, SNTG1, SOD2, SORD, SPAG16, SPHKAP, SPIDR,
SPIN1, SPOCK1, SPOCK2, SPSB3, SRD5A1, SRPRA, STIM2, STK25, STKLD1, STMN4, STOM, STOX1, STRIP1, STT3A, STUM, STXBP6, STYK1, SUCLG2, SULT1A1, SULT4A1, SUMO1, SUSD1, SVOP, SYBU, SYNDIG1,
SYNPR, SYP, SYT1, SYT11, SYT3, SYVN1, TACO1, TAFA1, TAFA2, TAFA5, TAGLN3, TAMM41, TANGO2, TAX1BP1, TBC1D1, TBC1D2, TBCEL, TCAIM, TCF4, TDRD7, TDRKH, TENM2, TEPSIN, TESPA1, TFE3,
TGFB1I1, THRA, THY1, TIGD6, TIMM44, TIMM9, TIPE3, TLE5, TLK1, TLR4, TMED10, TMEFF1, TMEM108, TMEM126B, TMEM128, TMEM130, TMEM132C, TMEM132D, TMEM144, TMEM158, TMEM165, TMEM17, TMEM214, TMEM220, TMEM223,
TMEM255A, TMEM273, TMEM41B, TMEM47, TMIE, TMSB4Y, TMTC1, TMTC3, TMX1, TNFAIP1, TNK2, TNRC6B, TNS3, TOR1A, TP53BP2, TPD52, TPGS2, TPK1, TPM1, TPRG1L, TRAF5, TRAFD1, TRMT10B, TRPM3, TSC2,
TSPYL2, TSSK1B, TTC8, TTYH2, TVP23A, TYW1, UBA6, UBAP1, UBE2E1, UBE2J2, UBE2W, UBP1, UBQLN2, UCK1, UCMA, UGT2A1, UIMC1, ULK3, UNC5B, UPRT, USP12, USP16, USP34, USP43, USP54,
VAMP7, VEZT, VPS37C, VPS45, VPS8, VTI1B, VWA8, WDR36, WEE1, WFS1, WSB1, WSB2, WTAP, WWC3, WWTR1, XPC, XPO1, YAF2, YIPF1, YWHAZ, ZBTB18, ZBTB33, ZC3H12B, ZC3H15, ZC3H6,
ZCCHC9, ZDBF2, ZDHHC8, ZDHHC9, ZFAND6, ZFP62, ZFP82, ZFP90, ZMIZ2, ZMYND11, ZMYND8, ZNF133, ZNF138, ZNF180, ZNF2, ZNF211, ZNF212, ZNF23, ZNF25, ZNF322, ZNF329, ZNF346, ZNF354B, ZNF41, ZNF48,
ZNF506, ZNF540, ZNF569, ZNF600, ZNF611, ZNF618, ZNF620, ZNF649, ZNF662, ZNF664, ZNF708, ZNF710, ZNF721, ZNF839, ZSCAN18
